# positive regulation of growth hormone receptor signaling pathway

Organism: Canis lupus familiaris
Source: Gene Ontology annotations
Aspect: biological process
Evidence codes: IEA electronic annotation

Any process that increases the rate, frequency or extent of the growth hormone receptor signaling pathway. The growth hormone receptor signaling pathway is the series of molecular signals generated as a consequence of growth hormone receptor binding to its physiological ligand.

Genes annotated directly (1):
- JAK2 (Janus kinase 2): involved in, IEA

Identifier: GO:0060399
Synonyms: positive regulation of growth hormone receptor signalling pathway
Parent terms: is a positive regulation of signal transduction; is a regulation of growth hormone receptor signaling pathway
Regulates: positively regulates growth hormone receptor signaling pathway
